# Armfield syndrome

Organism: Homo sapiens
Source: Rat Genome Database disease ontology annotations
Evidence codes: EXP inferred from experiment; IAGP association of genotype and phenotype

A syndromic X-linked intellectual disability characterized by intellectual disability, short stature, seizures, and small hands and feet and in some cases cleft palate or cataracts/glaucoma that has material basis in variation in the chromosomal region Xq28.

Genes annotated directly (1):
- FAM50A (family with sequence similarity 50 member A): EXP from CTD; IAGP from ClinVar; IAGP from OMIM; 1 more

Identifier: DOID:0050764
Synonyms: Armfield X-Linked Mental Retardation Syndrome; FAM50A-RELATED CONDITION; Mental Retardation, X-Linked, Armfield Type; MRXSA; X-linked intellectual disability, Armfield type; X-linked mental retardation syndrome, Armfield type
Parent terms: is a syndromic X-linked intellectual disability; is a syndrome
